Mannosidases type alpha
Homo sapiens, HGNC gene groups

Identifier: HGNC group 1192
Parent terms: subgroup of Mannosidases
Child terms with annotated genes: Mannosidases alpha class 1 (MAN1) (7); Mannosidases alpha class 2 (MAN2) (5); Mannosidases endo-alpha (MANEA) (2)

Mannosidases alpha class 1 (MAN1) (7):
- MAN1A1 (mannosidase alpha class 1A member 1)
- EDEM1 (ER degradation enhancing alpha-mannosidase like protein 1)
- MAN1A2 (mannosidase alpha class 1A member 2)
- EDEM2 (ER degradation enhancing alpha-mannosidase like protein 2)
- MAN1C1 (mannosidase alpha class 1C member 1)
- EDEM3 (ER degradation enhancing alpha-mannosidase like protein 3)
- MAN1B1 (mannosidase alpha class 1B member 1)

Mannosidases alpha class 2 (MAN2) (5):
- MAN2A1 (mannosidase alpha class 2A member 1)
- MAN2A2 (mannosidase alpha class 2A member 2)
- MAN2B1 (mannosidase alpha class 2B member 1)
- MAN2B2 (mannosidase alpha class 2B member 2)
- MAN2C1 (mannosidase alpha class 2C member 1)

Mannosidases endo-alpha (MANEA) (2):
MANEA, MANEAL
